Organism: Schizosaccharomyces pombe
Source: Gene Ontology annotations
Aspect: molecular function
Evidence codes: IC inferred by curator

Genes annotated directly (1):
- odc1 (2-oxoadipate/2-oxoglutarate transporter): enables, IC

GO term: aspartate:glutamate, proton antiporter activity
Enables the transfer of a solute or solutes from one side of a membrane to the other according to the reaction: H+(out) + L-aspartate(in) + L-glutamate(out) = H+(in) + L-aspartate(out) + L-glutamate(in).
Identifier: GO:0000515
Parent terms: is a L-aspartate transmembrane transporter activity; is a L-glutamate:proton antiporter activity
